RELA (Homo sapiens): relations recorded in curated interaction databases

RELA interacts with AATF (IntAct/BioGRID/HPRD) [PMID 17157788]; ABCA1 (BioGRID) [PMID 25331947]; ACR (BIND) [PMID 14527995]; ACTA1 (BioGRID) [PMID 14690596]; ACTG1 (IntAct) [PMID 14743216]; ACTL6A (HPRD) [PMID 14743216]; ACTN1 (BioGRID) [PMID 35271311]; ACTN4 (BioGRID) [PMID 18215660, 30542119]; AFF1 (BioGRID) [PMID 21030982]; AGO1 (IntAct/BioGRID) [PMID 21988832]; AHCYL1 (BioGRID) [PMID 27609421]; AHR (BioGRID/HPRD) [PMID 11114727, 12181450]; AIFM1 (IntAct) [PMID 14743216]; AKAP8 (HPRD) [PMID 14743216]; AKAP8L (IntAct/DIP/BioGRID) [PMID 14743216, 35831314]; AKIP1 (BioGRID) [PMID 16998474, 18178962]; ALDH3A2 (BioGRID) [PMID 35271311]; ALOX5 (BioGRID) [PMID 9681993]; ANAPC11 (BioGRID) [PMID 34382737]; ANKHD1 (HPRD) [PMID 14743216]; ANKRD28 (BioGRID) [PMID 35831314]; ANXA1 (IntAct/BioGRID) [PMID 21383699]; ANXA2 (BioGRID) [PMID 36096861]; AP1B1 (BIND) [PMID 14527995]; AP1G1 (BioGRID) [PMID 27609421].
RELA interacts with APBA2 (BioGRID/HPRD) [PMID 10777610]; APOA1 (BIND) [PMID 15494311, 15652748, 15660126]; AR (HPRD) [PMID 8798655]; ARNT (BioGRID) [PMID 28205554]; ASB9 (BioGRID) [PMID 32296183]; ASCC2 (BIND) [PMID 14527995]; ATAD1 (BioGRID) [PMID 35271311]; ATF1 (BIND/BioGRID) [PMID 11278855, 15806162]; ATF2 (BIND) [PMID 15546613]; ATF3 (IntAct/BioGRID) [PMID 16291753]; ATM (BIND/BioGRID) [PMID 15494311, 15652748, 15660126, 24957606]; ATP5F1A (IntAct) [PMID 14743216]; ATXN3 (BioGRID) [PMID 30455355]; AURKA (BioGRID) [PMID 28205554]; BAG2 (IntAct/BioGRID) [PMID 14743216, 33961781]; BANP (BioGRID) [PMID 18981184, 32296183]; BARD1 (BioGRID) [PMID 12700228]; BATF2 (IntAct/BioGRID) [PMID 21988832]; BCL3 (BIND) [PMID 15829968]; BECN1 (BioGRID) [PMID 28128446]; BID (BIND) [PMID 14527995]; BIK (BIND) [PMID 14527995]; BIRC2 (BIND) [PMID 15494311, 15652748, 15660126]; BIRC3 (BIND) [PMID 15494311, 15652748, 15660126]; BRCA1 (BioGRID/HPRD) [PMID 12700228, 21908405].
RELA interacts with BRD4 (IntAct) [PMID 19103749, 22645123, 23686307]; BRMS1 (BioGRID) [PMID 17000776]; BTK (HPRD) [PMID 15849198]; BTRC (IntAct/BioGRID/HPRD) [PMID 9990853, 25900982, 28514442, 33961781]; C1QB (IntAct/BioGRID) [PMID 21988832]; CAD (IntAct) [PMID 14743216]; CALM1 (HPRD) [PMID 12556500]; CALM2 (IntAct/HPRD) [PMID 12556500, 14743216]; CALM3 (HPRD) [PMID 12556500]; CAMK2D (IntAct) [PMID 29426014]; CAMK4 (HPRD) [PMID 11274168]; CAP1 (BioGRID) [PMID 35831314]; CARM1 (BIND/IntAct/BioGRID/HPRD) [PMID 15616592, 16497732, 18280497, 21483817]; CASP6 (IntAct) [PMID 32814053]; CCAR2 (IntAct) [PMID 14743216]; CCK (IntAct) [PMID 32814053]; CCL5 (IntAct/BioGRID) [PMID 21988832]; CCN3 (IntAct/BioGRID) [PMID 26186194, 28514442, 33961781]; CCNA2 (BIND) [PMID 15315758, 15494311]; CCNB1 (BioGRID) [PMID 9560267]; CCND1 (BIND/BioGRID) [PMID 15494311, 15652748, 15660126, 25331947]; CCND2 (BioGRID) [PMID 28205554]; CCNF (BioGRID) [PMID 36114006]; CCT4 (IntAct) [PMID 14743216]; CCT8 (IntAct) [PMID 14743216].
RELA interacts with CD82 (BIND) [PMID 15494311, 15652748, 15660126]; CDC20 (BioGRID) [PMID 34382737]; CDC34 (BioGRID) [PMID 14690596]; CDK4 (BioGRID) [PMID 25331947]; CDK5RAP2 (IntAct) [PMID 35709258]; CDK5RAP3 (IntAct) [PMID 17785205]; CDK9 (BioGRID/HPRD) [PMID 12173051]; CDKN2A (BioGRID) [PMID 25331947]; CDRT15P3 (BioGRID) [PMID 33961781]; CDX2 (BioGRID) [PMID 15013430, 17876541]; CEBPB (IntAct/BioGRID/HPRD) [PMID 9570146, 12707271, 16785565, 19064995, 28428115]; CEBPD (BioGRID/HPRD) [PMID 9570146]; CEBPZ (BioGRID) [PMID 22139845]; CELSR1 (BIND) [PMID 14527995]; CENPE (BIND) [PMID 15315758, 15494311]; CENPJ (IntAct/BioGRID) [PMID 15687488, 26638075]; CFTR (IntAct) [PMID 36012204]; CHAT (IntAct) [PMID 32814053]; CHEK1 (BIND/BioGRID/HPRD) [PMID 15775976]; CHFR (BioGRID) [PMID 19448676]; CHUK (BIND/IntAct/DIP/BioGRID/HPRD) [PMID 8246997, 12842894, 14743216, 15489227, 15494311, 15808510 and 9 more]; CLTC (IntAct) [PMID 14743216]; CLTCL1 (BioGRID) [PMID 33961781]; CNNM3 (BioGRID) [PMID 21988832]; COL2A1 (IntAct/BioGRID) [PMID 21988832].
RELA interacts with COMMD1 (IntAct/BioGRID/HPRD) [PMID 14685242, 15799966, 16573520, 17183367, 19270718, 19339690 and 3 more]; COMMD10 (IntAct/BioGRID) [PMID 15799966, 34047468]; COMMD2 (IntAct/BioGRID) [PMID 15799966]; COMMD4 (IntAct/BioGRID) [PMID 15799966]; COMMD5 (IntAct/BioGRID) [PMID 15799966]; COMMD6 (IntAct/BioGRID) [PMID 15799966, 16573520]; COMMD7 (IntAct/BioGRID) [PMID 15799966]; COMMD8 (IntAct/BioGRID) [PMID 15799966]; COPB2 (BioGRID/HPRD) [PMID 14743216, 35831314]; CREB1 (BIND) [PMID 15806162]; CREBBP (BIND/IntAct/BioGRID/HPRD) [PMID 9096323, 9548485, 9659924, 9806899, 10235267, 10454579 and 20 more]; CRIP2 (IntAct/DIP/BioGRID) [PMID 21540330, 35981571]; CSN3 (BioGRID) [PMID 25486460]; CSNK1E (BIND) [PMID 14527995]; CSNK1G1 (BioGRID) [PMID 24442433]; CSNK2A1 (IntAct/BioGRID/HPRD) [PMID 10938077, 35271311]; CSNK2A2 (BioGRID) [PMID 10938077]; CSTF3 (BIND) [PMID 15494311, 15652748, 15660126]; CTBP2 (BioGRID) [PMID 30585266]; CTNNA1 (IntAct/DIP) [PMID 24509793]; CTNNB1 (BIND/IntAct/DIP/BioGRID) [PMID 15592430, 15829968, 23273993, 24072822, 24509793, 35831314]; CTSD (BIND) [PMID 15494311, 15652748, 15660126]; CUL1 (BioGRID/HPRD) [PMID 14743216, 35831314]; CUL2 (IntAct/BioGRID) [PMID 19270718, 19327355, 24442433]; CXCL10 (BIND) [PMID 15315758, 15494311].
RELA interacts with CXCL2 (IntAct) [PMID 24634218]; CXCL8 (BIND) [PMID 15315758, 15494311]; CYB5R3 (BIND) [PMID 14527995]; DAPP1 (BioGRID) [PMID 33961781]; DAXX (IntAct/BioGRID) [PMID 17362989, 25019989, 28320502]; DCAF1 (BioGRID) [PMID 36055411]; DCD (BioGRID) [PMID 25331947]; DCTN3 (BioGRID) [PMID 33961781]; DDB2 (BIND) [PMID 15494311, 15652748, 15660126]; DDC (IntAct/BioGRID) [PMID 21988832]; DDX1 (HPRD) [PMID 19058135]; DDX21 (IntAct) [PMID 14743216]; DDX3X (BioGRID/HPRD) [PMID 14743216, 35831314]; DECR1 (BioGRID) [PMID 27609421, 35271311]; DEPDC5 (BIND) [PMID 14527995]; DHX9 (IntAct/BioGRID/HPRD) [PMID 14743216, 15355351]; DIS3L2 (BioGRID) [PMID 25331947]; DLG2 (BIND) [PMID 15494311, 15652748, 15660126]; DLST (BioGRID) [PMID 35831314]; DMC1 (BIND) [PMID 14527995]; DNAJA1 (IntAct) [PMID 14743216]; DNAJA3 (IntAct/BioGRID) [PMID 14743216, 15601829]; DNAJB6 (BioGRID) [PMID 27609421]; DNMT3B (BioGRID) [PMID 24952347]; DNMT3L (BioGRID) [PMID 24952347].
RELA interacts with DPF1 (IntAct/BioGRID) [PMID 22334708]; DPF2 (IntAct/BioGRID) [PMID 20460684, 22334708]; DPF3 (IntAct/BioGRID) [PMID 22334708]; DYNC1H1 (BioGRID) [PMID 35831314]; DYNC1LI2 (BioGRID) [PMID 35831314]; E2F1 (BIND) [PMID 11799067, 15574337]; E2F2 (BIND) [PMID 15574337]; E2F3 (BIND) [PMID 15574337]; E2F4 (BIND) [PMID 11799067, 15525513, 15782160]; ECSIT (BioGRID) [PMID 25355951]; EEF1A2 (IntAct) [PMID 14743216]; EEF1AKMT3 (BioGRID) [PMID 33961781]; EEF1D (IntAct/BioGRID) [PMID 21988832]; EFTUD2 (IntAct) [PMID 14743216]; EGLN3 (IntAct/BioGRID) [PMID 26972000]; EGR1 (BIND/BioGRID/HPRD) [PMID 10671503, 15616591, 19915002]; EHD1 (BIND) [PMID 15494311, 15652748, 15660126]; EHMT1 (IntAct/BioGRID) [PMID 21131967]; EIF4ENIF1 (BIND) [PMID 14527995]; ELF3 (IntAct/BioGRID) [PMID 23687337, 25926267]; ELK1 (BIND) [PMID 15806162]; ELP1 (BioGRID) [PMID 35831314]; EP300 (BIND/IntAct/BioGRID/HPRD) [PMID 9096323, 10235267, 11533489, 11567019, 11585920, 12403783 and 25 more]; EPHA2 (BioGRID) [PMID 28205554]; EPRS1 (IntAct) [PMID 14743216].
RELA interacts with ERBB2 (BIND) [PMID 15380516]; ERCC3 (BIND) [PMID 15893730]; ESR1 (BIND/IntAct/BioGRID/HPRD) [PMID 7651415, 15808510, 16331275, 16497877, 17932106, 19350539 and 1 more]; ESX1 (BIND) [PMID 15897875]; ETHE1 (BioGRID/HPRD) [PMID 12398897, 17353187]; EZH2 (BioGRID) [PMID 21884980]; FAF1 (BioGRID/HPRD) [PMID 14600157, 28414080]; FAM20C (IntAct) [PMID 22582013]; FAS (BioGRID) [PMID 34917906]; FBL (IntAct) [PMID 14743216]; FBP1 (BioGRID) [PMID 32041737, 32754266]; FBXO7 (BIND) [PMID 14527995]; FBXO8 (BIND) [PMID 15315758, 15494311]; FBXW11 (IntAct/BioGRID/HPRD) [PMID 14743216, 25332235, 25900982, 28514442, 33961781, 35831314]; FBXW2 (BioGRID) [PMID 34465889]; FBXW7 (BioGRID/HPRD) [PMID 14743216, 26269414]; FGF2 (BIND) [PMID 15315758, 15494311]; FGF4 (BIND) [PMID 15494311, 15652748, 15660126]; FGFR3 (IntAct) [PMID 32814053]; FKBP11 (IntAct/BioGRID) [PMID 21988832]; FLI1 (BIND) [PMID 15494311, 15652748, 15660126]; FLRT1 (BIND) [PMID 15494311, 15652748, 15660126]; FOS (BIND/IntAct/DIP/BioGRID/HPRD) [PMID 10488148, 18172215]; FOSL1 (BIND) [PMID 15494311, 15652748, 15660126]; FOXP3 (IntAct/BioGRID) [PMID 15790681, 25712342].
RELA interacts with FUS (IntAct/BioGRID/HPRD) [PMID 11278855, 32814053]; GAL (BIND) [PMID 15494311, 15652748, 15660126]; GAL3ST1 (BIND) [PMID 14527995]; GAN (BioGRID) [PMID 25331947]; GAPVD1 (BioGRID) [PMID 35831314]; GCN1 (IntAct) [PMID 14743216]; GFI1 (IntAct/BioGRID) [PMID 20547752]; GLG1 (BioGRID/HPRD) [PMID 14743216, 27609421, 35831314]; GLIS1 (BioGRID) [PMID 28205554]; GOPC (IntAct/BioGRID) [PMID 21988832]; GPC4 (BioGRID) [PMID 27609421]; GPC6 (BioGRID) [PMID 27609421]; GPS1 (BIND/BioGRID) [PMID 14527995, 25486460]; GSK3B (IntAct/BioGRID) [PMID 21217772]; GSN (IntAct) [PMID 32814053]; GSTP1 (BIND) [PMID 15494311, 15652748, 15660126]; GTF2B (BIND/IntAct/BioGRID/HPRD) [PMID 7706261, 15013781, 15897875]; GTF2H1 (BIND) [PMID 15494311, 15652748, 15660126]; GTF2I (BioGRID/HPRD) [PMID 14743216, 35831314]; H1-2 (IntAct) [PMID 14743216]; H3-3A (IntAct) [PMID 19103749]; H3-3B (IntAct) [PMID 19103749]; H3-4 (BIND) [PMID 15494311]; HAX1 (IntAct) [PMID 14743216]; HBB (BIND) [PMID 15494311, 15652748, 15660126].
RELA interacts with HBE1 (BIND) [PMID 15494311, 15652748, 15660126]; HDAC1 (IntAct/BioGRID/HPRD) [PMID 11564889, 11931769, 12419806, 15192014, 16291753, 16325585 and 9 more]; HDAC2 (IntAct/BioGRID/HPRD) [PMID 10958685, 11395507, 11564889, 12138131, 12419806, 17827154 and 4 more]; HDAC3 (BIND/IntAct/BioGRID/HPRD) [PMID 11533489, 12419806, 15192014, 15494311, 15829968, 27012186]; HDAC6 (BioGRID) [PMID 26388610]; HERC3 (BioGRID) [PMID 26476452]; HEXIM1 (BioGRID/HPRD) [PMID 12581153]; HIF1A (BioGRID) [PMID 23123196]; HIF1AN (IntAct/BioGRID) [PMID 26972000]; HMGA1 (HPRD) [PMID 10357819]; HMGA2 (BioGRID/HPRD) [PMID 12693954]; HMGB1 (BioGRID/HPRD) [PMID 12665595]; HMOX1 (BIND) [PMID 14527995]; HNRNPM (IntAct) [PMID 14743216]; HNRNPU (IntAct) [PMID 14743216]; HOOK1 (BioGRID) [PMID 28718761]; HOOK3 (BioGRID) [PMID 28718761]; HSP90AA1 (IntAct) [PMID 14743216]; HSP90AB1 (IntAct) [PMID 14743216]; HSPA1A (BioGRID/HPRD) [PMID 9250404, 24175631, 32687490, 33961781]; HSPA1B (BioGRID/HPRD) [PMID 9250404, 24175631, 32687490, 33961781]; HSPA1L (IntAct/BioGRID) [PMID 14743216, 25241761]; HSPA2 (BioGRID) [PMID 27609421, 33961781]; HSPA4 (DIP/BioGRID) [PMID 9250404]; HSPA5 (IntAct/BioGRID) [PMID 14743216, 25331947, 35271311].
RELA interacts with HSPA6 (BioGRID) [PMID 27609421]; HSPA7 (BioGRID) [PMID 24175631, 32687490, 33961781]; HSPA8 (IntAct/BioGRID) [PMID 14743216, 24175631, 35831314]; HSPA9 (IntAct) [PMID 14743216]; HSPH1 (IntAct) [PMID 14743216]; HULC (BioGRID) [PMID 32572027]; HYPK (BioGRID) [PMID 23272104]; ICAM1 (BioGRID) [PMID 25879517]; IER3 (IntAct) [PMID 18191642]; IFI35 (BIND) [PMID 15380516]; IFNL1 (IntAct) [PMID 22058416]; IGF1R (BioGRID) [PMID 28205554]; IGF2 (BIND) [PMID 15494311, 15652748, 15660126]; IGF2-AS (BIND) [PMID 15494311, 15652748, 15660126]; IKBKB (BIND/IntAct/BioGRID/HPRD) [PMID 10521409, 12842894, 14743216, 15489227, 15494311, 16046471 and 7 more]; IKBKE (BioGRID/HPRD) [PMID 14743216, 15489227]; IKBKG (BioGRID/HPRD) [PMID 14743216, 18519641, 35271311, 36398858]; IL12B (IntAct) [PMID 25202013]; IL1RN (BioGRID) [PMID 25331947]; IL2 (IntAct) [PMID 17056544, 18045535]; IL6 (IntAct) [PMID 22334708]; ILF2 (IntAct) [PMID 14743216]; ING4 (BIND/BioGRID/HPRD) [PMID 15029197, 18779315, 23624912, 31754246]; INTS13 (BioGRID) [PMID 35831314]; IQGAP2 (IntAct/DIP/BioGRID/HPRD) [PMID 14743216, 35831314].
RELA interacts with IRAK1BP1 (HPRD) [PMID 15485901]; IRF1 (HPRD) [PMID 8746784]; IRF2 (BioGRID/HPRD) [PMID 8550813]; IRF3 (HPRD) [PMID 14557267]; IRF5 (IntAct) [PMID 20237317]; IRF8 (BioGRID) [PMID 8550813]; IRF9 (BioGRID) [PMID 8550813]; IRS4 (IntAct) [PMID 14743216]; ISL1 (IntAct/BioGRID) [PMID 21988832]; ITGB3BP (BioGRID) [PMID 12244126]; JUN (BIND/IntAct/DIP/BioGRID/HPRD) [PMID 10488148, 15546613, 15806162, 18172215]; KAT2A (BioGRID) [PMID 19339690, 28205554]; KAT2B (HPRD) [PMID 12419806]; KAT5 (BIND/BioGRID) [PMID 15829968, 22249179]; KCTD12 (IntAct) [PMID 14743216]; KDM2A (IntAct/DIP/BioGRID) [PMID 20080798]; KEAP1 (IntAct/BioGRID) [PMID 21262351, 21988832]; KIF14 (BioGRID) [PMID 31586073]; KLF2 (BIND) [PMID 15735666]; KLF4 (BioGRID) [PMID 22282354]; KLF6 (IntAct) [PMID 24634218]; KMT2D (BioGRID) [PMID 31676369]; KPNA1 (BioGRID) [PMID 27609421]; KPNA2 (IntAct/BioGRID/HPRD) [PMID 12504098, 14743216, 21988832, 35831314]; KPNA3 (IntAct/BioGRID/HPRD) [PMID 14743216, 27609421, 35831314].
RELA interacts with KPNA4 (IntAct/BioGRID) [PMID 26571498, 27609421, 29370303]; KPNA6 (BioGRID) [PMID 27609421]; KPNB1 (BioGRID) [PMID 27609421]; KRT5 (BioGRID) [PMID 25331947]; KTI12 (BioGRID) [PMID 33417976]; LAMP2 (IntAct) [PMID 32814053]; LARS1 (IntAct) [PMID 14743216]; LATS2 (BioGRID) [PMID 28205554]; LGALS3BP (IntAct) [PMID 14743216]; LINC01587 (BioGRID) [PMID 28514442, 33961781]; LINC03124 (BioGRID) [PMID 33961781]; LMO1 (BIND) [PMID 15494311, 15652748, 15660126]; LMO2 (IntAct/BioGRID) [PMID 21988832]; LPAR6 (HPRD) [PMID 14743216]; LRBA (BIND) [PMID 15315758, 15494311]; LRPPRC (BioGRID/HPRD) [PMID 14743216, 35831314]; LRRC66 (BioGRID) [PMID 27609421]; MACROD1 (IntAct/BioGRID) [PMID 21483817]; MAFK (BioGRID) [PMID 18241676]; MAP2K6 (IntAct/BioGRID/HPRD) [PMID 16498455, 25241761]; MAP3K1 (BIND) [PMID 15829968]; MAP3K14 (HPRD) [PMID 14743216]; MAP3K7 (IntAct/BioGRID/HPRD) [PMID 16498455, 25241761]; MAP3K8 (IntAct/DIP/BioGRID/HPRD) [PMID 9950430, 14743216, 25331947, 25852190, 29084252]; MAP4K1 (BioGRID) [PMID 34908452].
RELA interacts with MAPK1 (BioGRID) [PMID 27609421]; MAPK10 (IntAct/BioGRID) [PMID 21988832]; MAPK14 (IntAct/BioGRID) [PMID 21900206]; MARS1 (IntAct) [PMID 14743216]; MATR3 (IntAct) [PMID 14743216]; MBD1 (BIND) [PMID 14633992]; MBD2 (BIND) [PMID 14633992]; MBD3 (BIND) [PMID 14633992]; MCC (HPRD) [PMID 14743216]; MDM2 (IntAct/BioGRID) [PMID 21988832, 23839035]; MECP2 (BIND) [PMID 14633992]; MED1 (BIND) [PMID 15989967]; MED13 (BIND) [PMID 15315758, 15494311]; MED15 (BioGRID) [PMID 10235267]; MED23 (BioGRID) [PMID 10235267, 35831314]; MED7 (BioGRID) [PMID 10235267]; MEN1 (BIND/IntAct/DIP/BioGRID/HPRD) [PMID 11526476, 14508515, 15494311, 15652748, 15660126]; MEOX2 (BioGRID) [PMID 20421348, 32296183]; MKRN2 (BioGRID) [PMID 28378844]; MKS1 (IntAct/BioGRID) [PMID 26638075]; MMP1 (BIND) [PMID 15494311, 15652748, 15660126]; MORC2 (BIND) [PMID 14527995]; MRPL12 (IntAct) [PMID 14743216]; MRPL23 (BIND) [PMID 15494311, 15652748, 15660126]; MRTFA (BioGRID) [PMID 37199168].
RELA interacts with MST1R (HPRD) [PMID 8918464]; MTA2 (BioGRID) [PMID 35831314]; MTDH (IntAct/BioGRID) [PMID 18316612]; MTIF2 (BioGRID/HPRD) [PMID 14743216, 35831314]; MTPN (BioGRID/HPRD) [PMID 11971907]; MTSS1 (BioGRID) [PMID 35122005]; MTX2 (HPRD) [PMID 14743216]; MUC3A (BioGRID) [PMID 25331947]; MX1 (BioGRID) [PMID 25447205]; MYBBP1A (BioGRID) [PMID 24175631]; MYC (BIND/BioGRID/HPRD) [PMID 12027803, 15616592, 15856024, 28205554]; MYCN (BIND) [PMID 15660126]; MYH10 (IntAct) [PMID 14743216]; MYL9 (HPRD) [PMID 14743216]; NAA15 (BioGRID) [PMID 35831314]; NCAM1 (BIND) [PMID 15494311, 15652748, 15660126]; NCF1 (IntAct/BioGRID) [PMID 12618429]; NCL (IntAct) [PMID 14743216]; NCOA3 (BIND/IntAct/BioGRID/HPRD) [PMID 15383283, 15808510, 16331275, 16456540]; NCOA6 (BioGRID) [PMID 10847592]; NCOR1 (BIND) [PMID 15829968]; NCOR2 (BIND/BioGRID/HPRD) [PMID 10777532, 12589049, 15494311, 16382138]; NEK1 (BIND) [PMID 15315758, 15494311]; NFE2L2 (IntAct/BioGRID) [PMID 32911434]; NFIC (BioGRID) [PMID 28205554].
RELA interacts with NFKB1 (BIND/IntAct/DIP/BioGRID/HPRD) [PMID 2050119, 8139561, 8255759, 8413211, 8798655, 9250404 and 49 more]; NFKB2 (IntAct/DIP/BioGRID/HPRD) [PMID 8152812, 8413211, 14743216, 16009713, 16940413, 27609421 and 3 more]; NFKBIA (BIND/IntAct/DIP/BioGRID/HPRD) [PMID 7628694, 7739549, 7878004, 8139561, 8657102, 8887627 and 78 more]; NFKBIB (BIND/IntAct/DIP/BioGRID/HPRD) [PMID 8816457, 8887627, 10498867, 11571291, 12672800, 14685242 and 9 more]; NFKBIE (IntAct/DIP/BioGRID/HPRD) [PMID 9315679, 9632795, 14743216, 21988832, 27609421, 29084252 and 1 more]; NKRF (BioGRID/HPRD) [PMID 10562553]; NKX2-1 (BioGRID/HPRD) [PMID 12040027]; NME5 (IntAct) [PMID 22325559]; NMI (BioGRID) [PMID 27012186]; NOTCH1 (BioGRID/HPRD) [PMID 8642313]; NPM1 (IntAct/BioGRID) [PMID 14743216, 19074833, 21988832]; NPRL2 (HPRD) [PMID 14743216]; NR1H4 (IntAct) [PMID 21499302]; NR3C1 (IntAct/BioGRID/HPRD) [PMID 7659084, 8290595, 10995388, 25202013]; NR4A1 (IntAct/DIP) [PMID 25822914]; NSD1 (IntAct/DIP/BioGRID) [PMID 20080798]; NTRK1 (BioGRID) [PMID 25921289]; NUFIP2 (IntAct/BioGRID) [PMID 28514442, 33961781]; NUMA1 (BioGRID) [PMID 35831314]; NUP98 (BIND) [PMID 15494311, 15652748, 15660126]; OGT (IntAct/BioGRID) [PMID 17882263]; ORC2 (BIND) [PMID 15910003]; OVOL2 (BioGRID) [PMID 35346238]; PAK1 (BioGRID) [PMID 26036343]; PAPOLA (BioGRID/HPRD) [PMID 14743216, 35831314].
RELA interacts with PARP1 (IntAct/BioGRID/HPRD) [PMID 11590148, 14743216, 16204234, 18280497, 35831314]; PAXX (BioGRID) [PMID 33961781]; PC (BIND) [PMID 15494311, 15652748, 15660126]; PCNA (IntAct) [PMID 14743216]; PDCD11 (IntAct/HPRD) [PMID 14624448]; PDCD2 (HPRD) [PMID 14743216]; PDCD4 (IntAct) [PMID 24413684]; PDGFC (BIND) [PMID 15315758, 15494311]; PEX1 (BioGRID) [PMID 25331947]; PGR (BioGRID/HPRD) [PMID 8626413]; PHB1 (IntAct) [PMID 14743216]; PHB2 (IntAct) [PMID 14743216]; PHF10 (IntAct/BioGRID) [PMID 22334708]; PIAS1 (HPRD) [PMID 15657437]; PIAS2 (BIND) [PMID 15580267]; PIAS3 (BioGRID/HPRD) [PMID 15140884, 22649547]; PIAS4 (IntAct/DIP) [PMID 17606919]; PIK3CA (BioGRID) [PMID 15932879]; PIN1 (BioGRID/HPRD) [PMID 14690596]; PIP (BioGRID) [PMID 33961781]; PISD (BIND) [PMID 14527995]; PIWIL4 (BioGRID) [PMID 25331947]; PKD2 (BIND) [PMID 15315758, 15494311]; PKM (IntAct/BioGRID) [PMID 21988832]; PLA2G4A (IntAct/DIP/BioGRID) [PMID 18330356].
RELA interacts with PLEKHB1 (BIND) [PMID 15494311, 15652748, 15660126]; PLG (BioGRID) [PMID 25331947]; PLK1 (BioGRID) [PMID 21610149]; PLXDC2 (BioGRID) [PMID 33961781]; PML (BioGRID/HPRD) [PMID 12540841, 25733689]; POLR1A (BioGRID) [PMID 35831314]; POLR1B (BioGRID/HPRD) [PMID 14743216, 35831314]; POLR1D (HPRD) [PMID 14743216]; POLR1E (BioGRID/HPRD) [PMID 14743216, 35831314]; POLR1G (BioGRID/HPRD) [PMID 14743216, 35831314]; POLR2A (BIND/BioGRID) [PMID 15565158, 15808510, 15829968, 15899964, 23994473]; POLR2H (BioGRID/HPRD) [PMID 14743216, 35831314]; POLR2L (HPRD) [PMID 14743216]; POTEE (BioGRID) [PMID 25331947]; POTEJ (BioGRID) [PMID 25331947]; POU2F1 (BioGRID/HPRD) [PMID 12019209, 35831314]; POU6F2 (BioGRID) [PMID 32296183]; PPARA (BIND/BioGRID/HPRD) [PMID 10542237, 14527995]; PPARD (BioGRID) [PMID 18037904]; PPARG (BioGRID) [PMID 14587029, 17312272, 18556801, 23250430, 23684777, 30398029 and 1 more]; PPARGC1A (IntAct/BioGRID) [PMID 17785586, 23174781]; PPP1R13L (BioGRID/HPRD) [PMID 10336463, 12134007]; PPP2CA (IntAct/BioGRID/HPRD) [PMID 11591705]; PPP2CB (BioGRID) [PMID 11591705]; PPP2R1A (IntAct) [PMID 11591705].
RELA interacts with PPP2R1B (HPRD) [PMID 11591705]; PPP4C (BioGRID/HPRD) [PMID 9837938]; PPP6C (BioGRID/HPRD) [PMID 14743216, 35831314]; PPP6R1 (BioGRID/HPRD) [PMID 14743216, 35831314]; PRCP (BIND) [PMID 15494311, 15652748, 15660126]; PRKACA (IntAct/BioGRID/HPRD) [PMID 9150141, 9660950, 12628924, 18178962, 20133937]; PRKCZ (IntAct/BioGRID/HPRD) [PMID 11684013, 12881425, 21131967]; PRKDC (IntAct/BioGRID) [PMID 14743216, 25331947, 35831314]; PRKN (BioGRID) [PMID 35256949, 35509820]; PRMT1 (BioGRID) [PMID 18280497]; PRMT3 (BioGRID) [PMID 35831314]; PRMT5 (BioGRID) [PMID 23904475, 25704480, 30542119]; PRPF40A (IntAct) [PMID 32814053]; PRPS1 (BioGRID) [PMID 27609421]; PRTN3 (HPRD) [PMID 12444202]; PSMC2 (BioGRID) [PMID 26476452]; PSMD10 (BioGRID) [PMID 17904523, 18040287]; PSMD4 (BioGRID) [PMID 26476452]; PTOV1 (BioGRID) [PMID 27609421]; PTPN13 (BIND) [PMID 15315758, 15494311]; PYCR2 (IntAct) [PMID 14743216]; PYGM (BIND) [PMID 15494311, 15652748, 15660126]; RAD51 (BioGRID) [PMID 20890127]; RAN (IntAct) [PMID 32814053]; RARA (BioGRID) [PMID 19074833, 21988832].
RELA interacts with RASAL2 (BioGRID/HPRD) [PMID 14743216, 35831314]; RASGRP2 (BIND) [PMID 15494311, 15652748, 15660126]; RASSF1 (BioGRID) [PMID 28205554]; RB1 (BIND) [PMID 15716956]; RBCK1 (BioGRID) [PMID 35122005]; RBL1 (BIND) [PMID 15494311, 15652748, 15660126]; RBL2 (BIND) [PMID 15525513]; RBM14 (BioGRID) [PMID 35831314]; RBM15 (BioGRID) [PMID 37199168]; REL (IntAct/DIP/BioGRID/HPRD) [PMID 8139561, 8152812, 8413211, 10498867, 11967310, 14743216 and 8 more]; RELB (IntAct/DIP/BioGRID/HPRD) [PMID 14743216, 21884980, 22808155, 25241761, 27609421, 28514442 and 3 more]; REPS2 (HPRD) [PMID 15184881]; REV1 (BioGRID) [PMID 25331947]; RFC1 (BIND/BioGRID/HPRD) [PMID 12509469, 15315758, 15494311]; RIGI (BioGRID) [PMID 32513696]; RIOK2 (IntAct/BioGRID) [PMID 21988832]; RNASE1 (IntAct/BioGRID) [PMID 21988832]; RNF182 (BioGRID) [PMID 35458235, 35688944]; RNF2 (BioGRID) [PMID 24457600]; RNF25 (BioGRID/HPRD) [PMID 12748188]; RPL13 (IntAct/BioGRID) [PMID 21900206]; RPL18 (IntAct) [PMID 14743216]; RPL23 (IntAct/BioGRID) [PMID 14743216, 21988832]; RPL27 (IntAct) [PMID 14743216]; RPL30 (BioGRID/HPRD) [PMID 14743216, 35831314].
RELA interacts with RPL6 (BioGRID/HPRD) [PMID 14743216, 35831314]; RPL7 (IntAct) [PMID 14743216]; RPLP0P6 (IntAct) [PMID 14743216]; RPN1 (BioGRID) [PMID 35271311]; RPN2 (BioGRID) [PMID 36168628]; RPP14 (HPRD) [PMID 14743216]; RPS13 (IntAct/HPRD) [PMID 14743216]; RPS14 (IntAct) [PMID 14743216]; RPS16 (IntAct) [PMID 14743216]; RPS27A (IntAct) [PMID 19270718]; RPS3 (IntAct/BioGRID) [PMID 14743216, 18045535, 23188828, 24457201, 26526615]; RPS6KA5 (IntAct/BioGRID/HPRD) [PMID 12628924, 25241761]; RRM1 (BIND) [PMID 15494311, 15652748, 15660126]; RTN4IP1 (BioGRID) [PMID 32296183]; RUVBL1 (BIND/IntAct) [PMID 14743216, 15829968]; RUVBL2 (BIND/IntAct) [PMID 14743216, 15829968, 25957047]; RXRA (IntAct/BioGRID/HPRD) [PMID 10075655, 16608838, 25241761]; SAP18 (BioGRID) [PMID 30670829]; SAR1A (BioGRID) [PMID 35844135]; SAT1 (IntAct/BioGRID) [PMID 21988832]; SEC16A (BioGRID) [PMID 35831314]; SERPINB13 (BIND) [PMID 15829968]; SETD6 (IntAct/BioGRID) [PMID 21131967, 21515635]; SETD7 (IntAct/DIP/BioGRID) [PMID 18650421, 19262565, 19864627, 21131967]; SF1 (BIND) [PMID 15494311, 15652748, 15660126].
RELA interacts with SFI1 (BIND) [PMID 14527995]; SFPQ (IntAct) [PMID 14743216]; SIN3A (HPRD) [PMID 17962807]; SIRT1 (IntAct/BioGRID/HPRD) [PMID 15152190, 17041012, 21081649]; SIRT2 (IntAct) [PMID 21081649]; SIRT5 (BioGRID) [PMID 19135889]; SIRT6 (IntAct/BioGRID) [PMID 19135889, 23240041]; SIX2 (IntAct) [PMID 30894749]; SKIC8 (BioGRID) [PMID 27609421]; SKP1 (BioGRID/HPRD) [PMID 14743216, 35831314]; SLC1A2 (BIND) [PMID 15494311, 15652748, 15660126]; SLC25A5 (IntAct) [PMID 14743216]; SLC25A6 (IntAct) [PMID 14743216]; SLC3A2 (BIND) [PMID 15494311, 15652748, 15660126]; SLC6A5 (BIND) [PMID 15494311, 15652748, 15660126]; SMAD2 (BioGRID) [PMID 35831314]; SMAD3 (IntAct/BioGRID) [PMID 21988832, 35831314]; SMAD4 (IntAct/BioGRID) [PMID 21988832, 35831314]; SMARCA2 (IntAct/BioGRID) [PMID 22334708]; SNAI1 (IntAct/BioGRID) [PMID 19411070, 25314079]; SNAP29 (BIND) [PMID 14527995]; SNF8 (BioGRID) [PMID 35831314]; SNIP1 (BioGRID/HPRD) [PMID 11567019]; SNRNP70 (IntAct/BioGRID) [PMID 21988832]; SNRPD3 (BioGRID) [PMID 22863883].
RELA interacts with SNX27 (BioGRID) [PMID 27609421]; SOCS1 (IntAct/BioGRID/HPRD) [PMID 14690596, 17183367, 21084693, 29991678]; SOCS3 (BioGRID) [PMID 21451109, 30766526]; SOCS6 (BioGRID) [PMID 21988832]; SORD (BioGRID) [PMID 21988832]; SP1 (BIND/IntAct/BioGRID/HPRD) [PMID 7933095, 11988536, 12055073, 18249093, 19074833, 20385359 and 2 more]; SP3 (BioGRID) [PMID 22139845]; SPAG9 (BioGRID) [PMID 35831314]; SPATA31A3 (BioGRID) [PMID 25331947]; SPI1 (BIND) [PMID 15494311, 15652748, 15660126]; SPSB1 (BioGRID) [PMID 32038638]; SQSTM1 (BioGRID) [PMID 27609421, 35458235]; SRF (BIND/BioGRID/HPRD) [PMID 8670842, 15806162]; SRSF7 (BioGRID) [PMID 25331947]; SSH3 (IntAct/BioGRID) [PMID 27880917]; STAT1 (IntAct/BioGRID/HPRD) [PMID 16481475, 25241761]; STAT3 (IntAct/BioGRID/HPRD) [PMID 12057007, 14593105, 19345327, 23335796, 31802034]; STAT6 (HPRD) [PMID 9584180]; STMN2 (HPRD) [PMID 14743216]; STUB1 (BioGRID) [PMID 22535373]; SUB1 (BioGRID) [PMID 35831314]; SUOX (BioGRID) [PMID 32296183]; SUSD2 (BIND) [PMID 14527995]; SUZ12 (BioGRID) [PMID 21884980, 24457600]; SYT8 (BIND) [PMID 15494311, 15652748, 15660126].
RELA interacts with TAB2 (BIND) [PMID 15829968]; TAF1 (BIND/BioGRID/HPRD) [PMID 9584164, 15899964, 15988478]; TAF11 (BioGRID/HPRD) [PMID 9584164]; TAF4B (BioGRID/HPRD) [PMID 9724652]; TAF6 (BioGRID/HPRD) [PMID 9584164]; TAF9 (BioGRID) [PMID 15489227]; TARDBP (IntAct) [PMID 24690380]; TBC1D1 (BIND) [PMID 15315758, 15494311]; TBK1 (BioGRID/HPRD) [PMID 14560022, 14743216, 15489227]; TBL1X (BioGRID) [PMID 21189284]; TBP (BioGRID/HPRD) [PMID 7706261, 9584164, 10839990]; TCAP (IntAct/BioGRID) [PMID 21988832]; TCF4 (IntAct/BioGRID) [PMID 25416956]; TCN1 (BIND) [PMID 15494311, 15652748, 15660126]; TCP1 (IntAct) [PMID 14743216]; TEAD4 (BioGRID) [PMID 24213609]; TERT (BIND/BioGRID/HPRD) [PMID 12517770, 12917431]; TFAP2A (BioGRID) [PMID 19074833]; TGM2 (IntAct/BioGRID/HPRD) [PMID 16951195, 23185316]; TGOLN2 (BioGRID) [PMID 35696571]; TIMM13 (BioGRID) [PMID 27609421]; TIMM50 (IntAct) [PMID 14743216]; TIMM8A (BioGRID) [PMID 27609421]; TIMM8B (BioGRID) [PMID 27609421]; TIMP3 (BIND) [PMID 14527995].
RELA interacts with TLE1 (BIND/BioGRID) [PMID 10660609]; TLE5 (BIND/BioGRID/HPRD) [PMID 10660609, 15489227]; TMEM41B (BIND) [PMID 15494311, 15652748, 15660126]; TMUB1 (BioGRID) [PMID 33060567]; TNF (IntAct) [PMID 25712342]; TNIP1 (HPRD) [PMID 14743216]; TNIP2 (IntAct/DIP/BioGRID/HPRD) [PMID 14743216, 27609421, 29084252]; TOM1 (BIND) [PMID 14527995]; TOMM20 (BioGRID) [PMID 36398858]; TP53 (BioGRID) [PMID 17434128, 28205554]; TP53BP1 (HPRD) [PMID 10646849]; TP53BP2 (IntAct/BioGRID/HPRD) [PMID 10498867, 18448430]; TP63 (BioGRID) [PMID 22020940]; TRIB3 (BioGRID/HPRD) [PMID 12736262]; TRIM21 (BioGRID) [PMID 32232831]; TRIM5 (BIND) [PMID 15494311, 15652748, 15660126]; TRIM55 (BioGRID) [PMID 31391242]; TRIM6 (BIND) [PMID 15494311, 15652748, 15660126]; TRIM63 (BioGRID) [PMID 31391242]; TRIM67 (BioGRID) [PMID 36215168]; TRIM7 (BioGRID) [PMID 31958511]; TRIP4 (IntAct/BioGRID/HPRD) [PMID 12077347, 21988832]; TRIP6 (BioGRID) [PMID 20876301]; TSC22D3 (HPRD) [PMID 12393603]; TSPAN32 (BIND) [PMID 15494311, 15652748, 15660126].
RELA interacts with TSPO (BIND) [PMID 14527995]; TUBA1A (IntAct) [PMID 14743216]; TUBA3C (IntAct) [PMID 14743216]; TUBA3D (IntAct) [PMID 14743216]; TUBB (IntAct) [PMID 14743216]; TUBB2B (IntAct) [PMID 14743216]; TUBB4A (IntAct) [PMID 14743216]; TWIST1 (IntAct/BioGRID/HPRD) [PMID 12553906, 21983900, 34881782]; TXN2 (BioGRID) [PMID 19570036]; TXNIP (BioGRID) [PMID 20826751]; UBA52 (IntAct) [PMID 19270718]; UBAC1 (BioGRID) [PMID 34917906]; UBB (IntAct) [PMID 14743216, 19270718]; UBC (IntAct/BioGRID) [PMID 17183367, 19262565, 19270718, 19322197, 25486460]; UBE2C (BioGRID) [PMID 14690596]; UBE2D1 (BIND/BioGRID) [PMID 14690596, 15494311]; UBE2D2 (BioGRID) [PMID 14690596]; UBE2D3 (BioGRID) [PMID 14690596]; UBE2E1 (BioGRID) [PMID 14690596]; UBE2H (BioGRID) [PMID 14690596]; UBE2L3 (BioGRID) [PMID 14690596]; UBQLN1 (IntAct/BioGRID) [PMID 26476452, 32814053]; UBR5 (IntAct) [PMID 14743216]; UGT2A1 (HPRD) [PMID 18045535]; UNC5CL (BioGRID/HPRD) [PMID 14769797].
RELA interacts with USF2 (IntAct/BioGRID) [PMID 20936779]; USP31 (BioGRID) [PMID 16214042]; USP48 (BioGRID) [PMID 30628021, 33903120, 36607699]; USP7 (BioGRID) [PMID 23267096, 32587091]; USP9X (HPRD) [PMID 14743216]; UVRAG (BIND) [PMID 15494311, 15652748, 15660126]; UXT (IntAct) [PMID 17620405]; VDR (BioGRID) [PMID 26269414]; VIM (IntAct) [PMID 14743216]; WAS (BioGRID) [PMID 26261240]; WDR19 (BIND) [PMID 15315758, 15494311]; WDR26 (BioGRID) [PMID 27609421]; WEE1 (BIND) [PMID 15494311, 15652748, 15660126]; XBP1 (BIND) [PMID 14527995]; XPO1 (BioGRID) [PMID 26673895]; XRCC5 (BIND) [PMID 15910003]; XRCC6 (BIND/BioGRID) [PMID 14527995, 35831314]; YAP1 (BioGRID) [PMID 35210364]; YWHAE (BIND) [PMID 15494311]; YWHAH (BIND) [PMID 14527995]; YY1 (BioGRID) [PMID 35831314]; ZBTB17 (BIND) [PMID 15856024]; ZBTB33 (BIND/BioGRID) [PMID 15543138, 26183023]; ZBTB7A (BioGRID) [PMID 15917220, 29813070]; ZBTB7B (BioGRID) [PMID 22139845, 30017585].
RELA interacts with ZFHX3 (BioGRID) [PMID 35831314]; ZFP91 (BioGRID) [PMID 27144516]; ZHX2 (BioGRID) [PMID 30026228]; ZPR1 (BIND) [PMID 15494311, 15652748, 15660126]; ZRANB1 (BioGRID) [PMID 35944360].
RELA is in a complex with AKAP8L (CORUM) [PMID 14743216]; ANKRD28 (CORUM) [PMID 14743216]; BCL3 (CORUM) [PMID 16331275]; BTRC (CORUM) [PMID 14743216]; CHUK (CORUM) [PMID 9751059, 14743216]; COMMD1 (CORUM) [PMID 14685242]; COPB2 (CORUM) [PMID 14743216]; CUL1 (CORUM) [PMID 14743216]; DDX3X (CORUM) [PMID 14743216]; ELP1 (CORUM) [PMID 9751059]; ESR1 (CORUM) [PMID 16331275]; FBXW11 (CORUM) [PMID 14743216]; FBXW7 (CORUM) [PMID 14743216]; GLG1 (CORUM) [PMID 14743216]; GTF2I (CORUM) [PMID 14743216]; IKBKB (CORUM) [PMID 9751059, 14743216]; IKBKE (CORUM) [PMID 14743216]; IKBKG (CORUM) [PMID 14743216]; IQGAP2 (CORUM) [PMID 14743216]; KPNA2 (CORUM) [PMID 14743216]; KPNA3 (CORUM) [PMID 14743216]; LRPPRC (CORUM) [PMID 14743216]; MAP3K14 (CORUM) [PMID 9751059, 14743216]; MAP3K8 (CORUM) [PMID 14743216]; MCC (CORUM) [PMID 14743216].
RELA is in a complex with MTIF2 (CORUM) [PMID 14743216]; NCOA1 (CORUM) [PMID 9556555]; NCOA3 (CORUM) [PMID 16331275]; NFKB1 (CORUM) [PMID 9556555, 9738011, 11973130, 12620219, 12972430, 14707079 and 3 more]; NFKB2 (CORUM) [PMID 14743216, 15782119]; NFKBIA (CORUM) [PMID 9135156, 9738011, 9751059, 11973130, 12620219, 12972430 and 3 more]; NFKBIB (CORUM) [PMID 9135156, 11973130, 12620219, 14743216, 15653317]; NFKBIE (CORUM) [PMID 9135156, 11973130, 12620219, 14743216, 15653317]; PAPOLA (CORUM) [PMID 14743216]; PDCD2 (CORUM) [PMID 14743216]; POLR1A (CORUM) [PMID 14743216]; POLR1B (CORUM) [PMID 14743216]; POLR1D (CORUM) [PMID 14743216]; POLR1E (CORUM) [PMID 14743216]; POLR1G (CORUM) [PMID 14743216]; POLR2H (CORUM) [PMID 14743216]; POLR2L (CORUM) [PMID 14743216]; POU2F1 (CORUM) [PMID 14707079]; POU2F2 (CORUM) [PMID 14707079]; PPP6C (CORUM) [PMID 14743216]; PPP6R1 (CORUM) [PMID 14743216]; PPP6R2 (CORUM) [PMID 14743216]; RASAL2 (CORUM) [PMID 14743216]; REL (IntAct/CORUM) [PMID 9135156, 14681455, 14743216, 15782119, 17072323, 30205516]; RELB (CORUM) [PMID 14743216, 15782119].
RELA is in a complex with RPL30 (CORUM) [PMID 14743216]; RPL6 (CORUM) [PMID 14743216]; RPS13 (CORUM) [PMID 14743216]; SEC16A (CORUM) [PMID 14743216]; SKP1 (CORUM) [PMID 14743216]; SPAG9 (CORUM) [PMID 14743216]; STAT3 (CORUM) [PMID 12057007]; TNIP1 (CORUM) [PMID 14743216]; TNIP2 (CORUM) [PMID 14743216]; USP2 (CORUM) [PMID 14743216]; YY1 (CORUM) [PMID 14707079].